# Timothy syndrome

Organism: Caenorhabditis elegans
Source: Alliance of Genome Resources disease annotations
Evidence codes: IEA electronic annotation; IMP mutant phenotype

A syndrome characterized by cardiac, hand/foot, facial, and neurodevelopmental features that has material basis in heterozygous mutation in the CACNA1C gene on chromosome 12p13.33. The two forms are type 1 (classic) and type 2, a rare form that has material basis in mutations in a transcript variant of the CACNA1C gene.

Associated genes (1):
- egl-19 (Voltage-dependent L-type calcium channel subunit alpha): implicated, IMP (tr134) PMID:33829152; IMP (n2368) PMID:33829152 | implicated via orthology, IEA based on CACNA1C (Hsa), Cacna1c (Mmu), Cacna1c (Rno)

Identifier: DOID:0060173
Synonyms: long QT syndrome with syndactyly; TS
Parent terms: is a autosomal dominant disease; is a syndactyly; is a autistic disorder; is a long QT syndrome
